GO term: leukotriene biosynthetic process
Species: Homo sapiens
Database: Gene Ontology annotations
Description: The chemical reactions and pathways resulting in the formation of leukotriene, a pharmacologically active substance derived from a polyunsaturated fatty acid, such as arachidonic acid.
Identifier: GO:0019370
Synonyms: leukotriene anabolism; leukotriene biosynthesis; leukotriene formation; leukotriene synthesis
Parent terms: is a leukotriene metabolic process; is a icosanoid biosynthetic process
Child terms with annotated genes: leukotriene D4 biosynthetic process (10); leukotriene A4 biosynthetic process (1)
Aspect: biological process
Evidence codes: IBA biological aspect of ancestor; IDA direct assay; IEA electronic annotation; IMP mutant phenotype; ISS sequence or structural similarity; TAS traceable author statement

Genes annotated directly (11):
- ALOX5 (arachidonate 5-lipoxygenase): involved in, IDA PMID:21233389; IDA PMID:24893149
- ALOX5AP (arachidonate 5-lipoxygenase activating protein): involved in, IDA PMID:2300173; IBA
- CAMP (cathelicidin antimicrobial peptide): involved in, IEA
- LTA4H (leukotriene A4 hydrolase): involved in, IMP PMID:11675384; IDA PMID:15078870; TAS PMID:1881903; IDA PMID:9774412; 1 more
- LTC4S (leukotriene C4 synthase): involved in, IBA
- MGST2 (microsomal glutathione S-transferase 2): involved in, IDA (has input leukotriene C4) PMID:23409838; IDA PMID:8703034; IDA PMID:9092565; IBA
- MGST3 (microsomal glutathione S-transferase 3): involved in, IDA (has input leukotriene C4) PMID:9278457
- PLA2G1B (phospholipase A2 group IB): involved in, ISS PMID:16005851
- PLA2G4A (phospholipase A2 group IVA): involved in, IMP PMID:18451993; IEA
- PLA2G5 (phospholipase A2 group V): involved in, IDA PMID:20432503
- PRG3 (proteoglycan 3, pro eosinophil major basic protein 2): involved in, IDA PMID:10318872

Further genes annotated to more specific terms (10):
- GGT1 (gamma-glutamyltransferase 1)
- GGT2P (gamma-glutamyltransferase 2, pseudogene)
- GGT3P (gamma-glutamyltransferase 3 pseudogene)
- GGT5 (gamma-glutamyltransferase 5)
- GGT6 (gamma-glutamyltransferase 6)
- GGT7 (gamma-glutamyltransferase 7)
- GGTA1 (glycoprotein alpha-galactosyltransferase 1 (inactive))
- GGTLC1 (gamma-glutamyltransferase light chain 1)
- GGTLC2 (gamma-glutamyltransferase light chain 2)
- GGTLC3 (gamma-glutamyltransferase light chain family member 3)
